Symmetric T2-signal increase with T1-signal decrease in the putamen
Homo sapiens, Human Phenotype Ontology gene annotations

A symmetric magnetic resonance imaing (MRI) abnormality of the basal ganglia characterized by an increase of signal intensity in T2-weighted images and a corresponding signal decrease on T1-weighted images.

Identifier: HP:0007039
Parent terms: is a Abnormal basal ganglia morphology

Genes with this phenotype in their diseases (1):
- PDE8B (phosphodiesterase 8B): autosomal dominant striatal neurodegeneration type 1 (OMIM:609161, 1/1)
